# MBD2 (methyl-CpG binding domain protein 2)

Organism: Homo sapiens
Source: ChEA3, ReMap ChIP-seq library
Content: genes near the strongest ChIP-seq peaks of the factor, merged over experiments

Putative targets (1448):
MT-CO1, MT-TY, MT-TC, MT-TN, MT-TA, MT-TW, MT-TS1, MT-TD, MT-CO2, MT-TK, MT-ATP8, MT-ATP6, MT-CO3, MT-TG, MT-ND3, MT-ND2, MT-TM, MT-TQ, MT-TI, MT-TR, MT-ND4L, MT-ND4, MT-ND1, MT-TL1, MT-TH,
MT-TS2, MT-TL2, MT-ND5, MT-RNR2, MT-TV, MT-RNR1, MT-TF, MT-ND6, MT-TE, MT-CYB, MT-TT, MT-TP, MIR661, ZNF865, FIZ1, ZNF524, SLC9A3-AS1, HELZ2, TBX2-AS1, LINC02875, TBX2, MIR4673, APC2, ZNF579, MIR4321,
AMH, ZNF784, MIR3176, C19orf25, PLEKHJ1, SF3A2, PRR35, MIR6789, CLIC3, MIR1227, FNDC11, FGF22, SRMS, TSSK6, NDUFA13, POLRMT, TAS1R3, LINC02908, YJEFN3, ARHGAP45, PAXX, RPS15, ABCA2, MIR4758, MMP23B,
MIR6808, CPTP, INTS11, MIR339, PKP3, CILP2, MIR5587, REEP6, PCSK4, PIGQ, NHLRC4, TOR4A, LHX3, SMPD5, RNF208, GET4, OTX1, SLC26A1, MIR6776, FUT7, MIR637, CYSRT1, MIR6846, TRABD, DVL1,
ZNF580, OAZ1, NKX6-2, ZNF497, JSRP1, MIR6727, RNF224, RNA5SP473, ZNF581, MIB2, TTC9B, FGFRL1, A1BG, IRX1, NDOR1, TMEM203, NELFB, PTK6, TPRN, SLC34A3, STPG3-AS1, ACAP3, STPG3, TUBB4B, PANX2,
PUSL1, GPER1, CIMIP2A, IDUA, DGKQ, EPPK1, SEC16A, HIC1, DAPK3, MIR589, RNF126, ANAPC2, SSNA1, CCNP, C9orf163, MIR6726, ABCA7, OPLAH, LCNL1, SIGIRR, TRADD, FBXL8, LTK, CYP26A1, CYP26C1,
HSF4, A1BG-AS1, RPS6KA2-AS1, ITPKA, MIR212, MIR132, TMEM240, EXOC3-AS1, EXOC3, ADGRB1, CCDC106, NRARP, B3GNT9, CAPN15, CRIP2, CLUH, LINC00235, TMEM259, RNU6-2, SELENOO, PDIA2, MXRA8, ICAM5, MIR4745, NUBP2,
CNN2, GPR146, AGRN, RPS6KA2, PODNL1, MYORG, EME2, MRPS34, MIR3187, GRIN3B, NME3, AMN, SDF4, B3GALT6, DCAF15, IRX4, KIF26A, ZSCAN10, ZNF205, ICAM4, TNFRSF25, ISYNA1, TMEM210, POLR2E, SLC33A2,
SPSB3, NOL3, OVCA2, R3HDM4, TNFRSF4, PEAK3, CASKIN1, FNDC10, EEF1A2, DNASE1L2, LRRC26, GPT, C1QTNF12, WNT1, PCDH17, MIR1237, RNU1-22P, HCN2, MIR3621, MIR6763, MIR1914, MIR939, CRIP1, MIR647, KISS1R,
MLST8, CYP2W1, RGS11, SNORD37, ADRM1, IGFALS, UNCX, ZNF316, PTGDS, RECQL4, LRRC14, RN7SL608P, ANO8, GTPBP3, BRICD5, RNU6-940P, EXOSC4, ZBTB46, UCKL1-AS1, SCNN1D, MIR1234, PGP, MIR6849, UCKL1, MIR6847,
DLEC1, MAPK11, PLCD1, CPSF1, RNU6-9, B4GALNT4, FBXL18, MED16, RPS6KA4, SHH, E4F1, WNT10B, LINC01786, TEDC1, ZNF837, UBE2J2, MAP3K11, PCNX3, SLC2A4RG, COMP, LRRC24, LIME1, GPAA1, SCARF2, SYNGR3,
VWA1, LINC01770, EEF2, ARID3A, RNF223, LAMA5-AS1, SLC39A4, PTBP1, C8orf82, TMEM278, RNU6-225P, ADSS1, LYL1, GFER, NOXO1, INPP5E, PLPPR3, LINC01977, LSM7, SPPL2B, ANKRD65, SCX, ZNF213, GRID1, PNPLA6,
DNLZ, SLC18A3, KCNK7, ADAMTSL5, IL17C, IRX2, U2AF2, CELSR1, IRX2-DT, PRDM16, MIR7112, C20orf181, TNFRSF18, NTSR1, PRDM16-DT, EVA1B, PPDPF, LINGO3, CHAT, FSTL3, PRDM12, FOXC1, DMRTA2, DPH1, LRFN1,
PPP1R3D, DUS1L, ZNF853, GP1BB, ELFN1-AS1, WDR18, LINC02692, FAM217B, SYCP2, PLK5, AZU1, MIR4690, SIPA1, TLX3, NPDC1, AJM1, NMRK2, ADPRHL1, SOX8, DDN-AS1, LMF1, KCNQ2, FOXL2, ZBTB7A, FOXL2NB,
ARHGDIG, LINC01391, HOOK2, MAPK12, ZNF777, EHBP1L1, RPS5, ZGLP1, ZNF213-AS1, HOXA10-AS, RTN4RL1, SHARPIN, DDN, MIR4754, WDR97, MIR196B, NOTCH3, CYC1, SSTR5, CDK11B, SSTR5-AS1, MCOLN1, MIR4489, MIR4656, NTN1,
TPSG1, CYBA, MIR6787, LINC00686, NAT14, COX19, MIR7155, PITX1-AS1, MIR7108, CBX8, MIR6806, VPS28, SALL1, CSNK1G2-AS1, UTS2R, CBARP, ATAD3A, FAM89B, PITX1, AURKAIP1, FOXCUT, PHPT1, ZNF512B, ABHD16B, ZNF628,
BSG, ATP5F1D, ZIC4, CCDC88B, SSC5D, GPX4, ZNF672, ZNRD2, ZNRD2-DT, HOXA7, ZNF598, ONECUT3, MIR4292, MAF1, TNFRSF6B, NPW, ANK1, MIDN, NNAT, TBX1, ADAMTS2, GPSM1, GPR135, PAQR9, SSBP4,
TIMM13, MIR3177, ZNF775, PGGHG, MIR6795, ADCY5, SLC25A10, TRMT1, VSTM2B, FBXW5, HOXA9, TSHZ3, FOXD2, U2SURP, C8G, WDR24, MIR6752, NACC1, EPIST, NOTCH1, LINC01971, TSPAN4, FASN, FOXD2-AS1, POLR2L,
NLRP6, JMJD8, CBX4, ATAD3C, CHST2, DNASE2, PABPN1L, MAMDC4, FGF8, LCN12, ECI1, PAQR9-AS1, CARD9, TROAP, TBX4, CCDC177, DYNLT4, BTBD19, ADCK5, COL9A3, RNU6-1223P, NALT1, AP5Z1, IFITM5, MIR4674,
ARFRP1, ZGPAT, PCDHGA8, PCDHGB5, PCDHGA9, PCDHGB6, RTEL1-TNFRSF6B, FIGNL2, MIR6794, CIRBP, ZNF703, GGN, MIR6765, ICAM1, RTEL1, STMN3, TMEM121B, SPRED3, EXOC3L4, CELSR3, LINC01664, MN1, ZBTB46-AS1, NKX1-1, HAPLN4,
RN7SL219P, MRPL20, SOX1, NFIX, GNAS-AS1, STUB1, OVOL1, MIR3186, ZNF668, ZNF646, TPD52L2, F7, MIR6777, PCDHGA10, HOXA10, TBL3, ABHD8, LINC02585, PCDHGB4, CACNA1H, PROB1, MIR33B, USH1G, MAFA, CCDC154,
C1QL4, MIR4252, OTOP2, NAGS, SLC16A3, PYY, ISOC2, C1QTNF8, DAZAP1, PLK3, HOXA3, STRN4, FDX2, TLX2, MAP3K10, RN7SL657P, IFNL1, SHISA8, OVOL1-AS1, NPM3, SIVA1, BHLHE23, DDA1, AIP, RHBDL1,
DBP, MZB1, LTBP3, IFITM2, ARF3, MIR6893, ENTR1, PMPCA, ADRA1D, GALNS, TRAPPC2L, SEPTIN5, PCDHGB7, SLC7A10, ZIC1, MATCAP1, MRPL12, FKRP, GRIN1, MIR602, LHX2, DOHH, HOXA11-AS, RNU1-125P, BLCAP,
UQCR11, SH3BP5L, HOXA6, CACTIN, ACTG1, PCGF1, MIR3124, HBA2, HOXA11, CDC42BPG, RPL13, TPSB2, PRPH, OGFR-AS1, KLF1, FZR1, MBD3, SNORD68, ZNF358, TONSL-AS1, LINC01833, AP5B1, TM6SF2, TCF3, MEX3D,
HBA1, OGFR, FSCN2, LINC01749, CCNL2, PCDHGA11, GAREM2, REPIN1, MIR378I, SIX3-AS1, SIX3, PCDHGA7, RN7SL477P, MAFA-AS1, RPL18, PRR12, CPNE7, MNMIP1, HBQ1, SPHK2, LBX2, GAMT, RHOT2, GZMM, SLC6A18,
MIR4281, SNCB, ZIC5, GNAS, LBX2-AS1, SLC23A1, EIF4E1B, MLC1, MOV10L1, NOSIP, PRKAR1B, IFITM1, CFAP74, GABRD, TTLL8, FBXL16, FIBCD1, FBXL6, HDAC10, KIAA1614, DCUN1D2-AS, TRAF7, PPP1R16A, ZNF467, MIR203A,
IL32, TPPP, CD151, NRBP2, FOXE3, CHST6, SNHG19, BEST4, MOB3A, GRWD1, DNAAF5, ARHGEF7-AS2, MSLNL, KCNK12, IZUMO4, ZNF692, TRIM41, CHTF18, CATSPERQ, SHISA6, RPUSD1, CATSPERZ, NEFH, PLXNC1, LINC02116,
CACTIN-AS1, GALR2, LRFN3, MIR4638, SLC52A2, SNORD60, LMX1B, RNU5E-6P, TNFRSF13C, LTBP2, KCNMA1, FOXH1, EGR4, VENTX, CEBPA, CEBPA-DT, ADRB1, TBXA2R, MIR941-5, ISG15, EPN1, AMIGO3, MIR1226, MAP6, KCNV2,
HMX1, POU4F1, ARHGEF7, ADRA2A, MIR941-4, ADRB3, FBXO41, ZIC2, TRIM7, CA11, CCND1, SLC19A1, SSPOP, MIR6786, PRKCZ-AS1, ESPN, INF2, C2CD4D, TRIM71, SPMIP6, HES2, MIR941-2, HS3ST3B1, KEAP1, OTOP3,
ENTPD2, FZD5, GNG13, PRR25, HOXB6, HOXB3, CHKB, SRP68, MIR662, NAT16, MINCR, HES4, CHRM4, MIR6872, RNF151, RFPL1S, EGR3, SCGB3A1, FGF4, MAPK8IP2, MDK, APBA3, ESRRA, CSNK1G2, GCDH,
MOGAT3, SACK1E, SSU72, LINC01836, SNAPC4, BOP1, MIR6845, ZACN, FOXD3, ANKRD63, PDLIM2, FOXD3-AS1, RFNG, DEGS2, CIRBP-AS1, HSF1, EMX2, ISL2, MGAT3, UTF1, TP73, MIR6829, IRS2, SMIM24, LRCOL1,
MRPL54, COL6A2, LSMEM2, PCDHGA12, EMX2OS, ARHGAP8, WRAP73, GALNT9, CDC34, ZAR1, ZIC4-AS1, ZNF503, PRRG2, SPATA24, MRGBP, RN7SL202P, CALY, ZNF503-AS2, SLC10A4, ELFN2, MMP25-AS1, PCDHGA6, HOXB8, ACR, TERT,
NDUFS8, MIR7113, MIR124-3, MVD, MIR6068, PITPNM1, BARHL2, MIR149, DQX1, SNAI3-AS1, PSMD8, MIR4691, FAM180B, TMEM134, TMEM170A, MIR4740, UQCC4, GPRIN2, SPEM1, SLC6A19, FBXO46, TONSL, ALX3, TMEM204, ZSCAN22,
MIR1909, RAB40C, ARHGAP39, HOXB5, ZNF787, TEX19, GMPPB, SNORA78, RNF225, GPS1, F10, MSLN, RAX2, MATK, GMPPA, CHKB-CPT1B, CPT1B, CHKB-DT, SCRT1, SNHG9, SOWAHA, MIR4722, RPS2, MEIOSIN, MIR202,
SPEM2, FLT4, NHERF2, NLGN2, MIR4688, MIR202HG, METRN, KCNK4, TSLIG3C, PYDC1, EPHX3, GBX1, ZNF696, ARX, MIR657, GFRA4, MIR4793, TMEM256, CRACR2B, TMEM256-PLSCR3, MATN4, RBPJL, TRIM72, CEP170B, TELO2,
MIR3065, ONECUT2, MIR33A, GLI4, LBHD2, CDH26, HOXA5, TM7SF2, FEV, PLXNB2, PTGIR, ARL16, RNU6-111P, TMEM151B, ARHGEF7-IT1, SAMD10, TCIRG1, LINC00466, TRMT112, PRDX5, RELA, RORC, HSPB6, PROSER3, HGS,
C1QTNF4, KCNJ14, NDUFS7, MAP1S, ALDH3B1, TFR2, CDK2AP2, KIFC2, LIN7B, BCAN, HTRA2, MNX1-AS2, ACTL6B, SLC25A45, LINC00608, ZFTRAF1, TMEM151A, EXOC3L1, UNKL, PIAS4, TUBGCP2, PCDHGB3, IFI30, CLCN7, PNMA8B,
ATP8B3, DNAJC22, CACNA1B, WDR90, MIR6880, ZNF74, TMEM102, FGF11, AUP1, GPR27, SEMA3B, TUBGCP6, LINC00677, PPP1R3G, EIF4E3, FOXF2, SBK3, FRMD8, SMCR5, SEMA3B-AS1, GPRIN1, KBTBD4, SHISA7, MICOS13, MIR6720,
EHD2, HSD11B1L, MIR615, PRSS53, TNFAIP2, S1PR5, MIR183, PFKL, CAPNS1, MIR96, KCNC3, NR1H2, PTX4, KLHDC7B, YTHDF1, KBTBD13, SNORA64, CRYBA2, ANTKMT, ERAS, PLEKHF1, RASL12, LINC00895, POLR2I, UNC93B1,
HOXC5, SS18L1, POLR1G, TBX21, ZNF511-PRAP1, CCDC57, PRPF6, PAK6-AS1, KATNB1, MIR1250, PPP1R13L, ADAMTS5, FOXF1, F2RL3, MIR6815, PSMA7, HGH1, ZNF511, SPACA4, SYCE3, TMEM121, TBCB, ERCC2, HBM, NR2F1,
RPL36, BAHCC1, SNORA10, MIR3196, GNG8, NFIC, ANKRD27, CCDC102A, YIF1A, TPBGL, ADGRB2, SLCO4A1-AS1, NSD1, PLSCR3, DMRTB1, AMZ1, RN7SL838P, PRTN3, SHE, TDRD10, HOTTIP, CCDC183-AS1, LINC01397, RNU5E-10P, PPP1R14A,
BIRC7, PRSS57, ZNF444, TRAPPC3, FAM174C, CHRNB1, FENDRR, MIR182, LTO1, CBX2, NKPD1, C19orf73, MIR6753, JAKMIP1, JAKMIP1-DT, TAMALIN, NR2F1-AS1, SPEG, BAD, TCFL5, E2F4, PPFIA3, TSPAN17, MNX1, PCSK1N,
RGS9BP, MTG2, TTC22, MAP7D1, OSR2, LINC01389, MIR8089, MIR4254, MNX1-AS1, LATS2-AS1, HBZ, F10-AS1, ATP4B, PRAP1, CHRD, NOM1, GNPTG, RN7SL131P, TSR3, BARHL1, SHROOM1, LINC00554, MYO15A, NFKBIE, PYCARD,
PCDHA13, RN7SL619P, VTN, RABL6, CDH4, LAMA5, STK3, EDF1, RNU1-16P, SEPTIN8, L3HYPDH, JKAMP, TPGS1, PIK3R2, METTL26, MCRIP2, DGAT1, UCN, CDK5R2, THPO, LIN37, CD248, HAGHL, CCDC78, BCL2L11,
SNORD38A, ZNF529, P2RX2, COL18A1, INSYN2A, HOXA13, MIR4309, CRMP1, ZNHIT2, ADCY2, MIR3665, SFRP5, ADRA2B, INHBB, HOXB9, MIR193A, MIR219A2, SLAIN1, RASSF10, ISM2, NID1, HUS1B, GSC2, TDRD9, LINC01983,
QRICH2, GABBR2, SSTR4, C1QL2, LRRC10B, VGF, NALF2, LMNB2, MLNR, PYCARD-AS1, MIR4775, PLD5, CRACDL, LRRC4, GLIS1, FAM181B, RBMXL2, ATP5MJ, TMEFF2, MIR6836, ELOVL2, XKR4, ASCL2, AJAP1, KCNK9,
ID4, ELAVL3, NRG1, ZNF382, MIR4488, C1QL3, P2RY6, DCHS1, GSC, LINC01962, KCNK13, GPR25, WIZ, USP41P, PTCHD1, CCDC17, TPRG1L, FZD7, PFN3, MIR1247, DIO3OS, FZD9, VWC2, CLIC6, MEN1,
JAG2, ELOVL2-AS1, PRLHR, POU3F1, APRT, TACSTD2, PLEKHN1, NDRG4, FOXB1, BOLL, MIR1470, ATG9B, DIPK1B, KCNG3, PCDH8, PGR-AS1, NKX2-4, FZD10, GP5, DIO3, FTCD-AS1, OVOL3, FZD10-AS1, MYO18A, ANO9,
STX16, OXTR, PAQR4, C17orf107, CIMAP2, MTA3, BMP7, STX16-NPEPL1, BEST2, COX7A1, FGF3, KCNJ4, GAL3ST3, GRK6, MMP25, SFMBT2, OBSCN-AS1, TBKBP1, SPINT2, FLRT2, AVP, MAB21L2, ITPKB, KCNN2, NUDT19,
KLHL30, KIAA1614-AS1, BRAT1, LINC02323, PRKCZ, MIR4648, CARMIL2, HPX, CHRNE, MIR6868, AQP5, IRX5, CCDC187, USB1, JPH4, SORBS3, PGR, HOXB-AS4, HOXB4, CIAO3, MIR10A, KLHL35, KCNG1, CYGB, TFAP2C,
BTNL9, SNORD46, U2AF1L4, THEM5, GDF7, PLD4, DHH, CCDC142, ITGA9, SLC16A8, NR5A1, PERM1, PSENEN, VKORC1, NR4A1, ZNF319, RASAL3, CFAP410, ADAM33, TTC31, MIR4759, GZF1, BTBD17, COL18A1-AS2, TBX18,
MRPL4, KLHL17, KREMEN2, WFIKKN1, SLC8A2, SLC34A1, ZFTA, ABCB8, MIR375, MIR7704, NDUFB10, HAGLR, P2RY11, SF3B2, ACOXL-AS1, HOXD1, IRX3, RTBDN, MKNK1, MOB3C, PALM, NUDT2, ARHGAP33, CRNDE, TFAP2E,
ASPDH, RNU6ATAC7P, GPC2, IQCE, PARP10, GPX7, TST, STAG3, SHISAL2A, OXLD1, SNORD55, PCDHGA5, ZSWIM4, DPP7, CATSPERH, CNTFR, CCDC137, VPS51, NRXN2, SEBOX, LHX4, LINC02560, PUF60, TMEM101, ATP11A,
SLC9A3, NOC2L, MOSPD3, LINC02314, RAVER1, NTHL1, MIR499A, EIF3G, COL23A1, FADS6, POU3F3, TSC2, MPST, LINC01547, SLX9, CATSPER1, ADGRG5, SNHG16, COLEC12, GAL3ST4, PDE6G, NPLOC4, SARM1, SPATC1, GRIN2C,
CEP72, MMP17, FBXO6, AIRE, MAD2L2, KLHL30-AS1, ERFE, RASGRP2, CYTH2, DRAXIN, SIM1, PANTR1, SCYL1, SNORD1C, GAS6-AS1, ANKRD9, RPS8, GIPC3, PNPLA2, IDH3G, SRPK3, SSR4, MIR3616, SNORD105B, HAPLN2,
ESS2, NKX2-2-AS1, GAS6, GAS6-DT, SBK2, CTU2, ITGB2, MYOD1, DPEP1, IGFLR1, RNF166, ADAP1, GBX2, EXD3, GPR152, OBSCN, NOXA1, SNORD1B, NKX2-2, MIR6848, B3GNT6, TMEM250, UCK1, PNMA8A, HOXC4,
ASIC4, CRMA, MIR1-1HG, MIR1-1, MIR133A2, MRPL49, SNRPD2, SNORD1A, SPAG6, TYK2, LFNG, MIR4322, PCDHGC5, IFRD2, PCDHA12, CABP4, QPCTL, NCLN, GATA5, MIR196A1, SLC26A6, DPF1, ABO, NYAP1, FAU,
PTF1A, PAX2, HEXD, MIR24-2, PLIN4, NODAL, MGAT3-AS1, MAST1, MIR27A, MIR6165, TRIM3, PTPN2, PCOLCE-AS1, GPR143, S1PR2, DNMT1, RNA5SP379, MIR23A, LINC00454, JOSD2, SHROOM2, ARSA, LINC01775
